negative regulation of oxidative stress-induced cell death (GO:1903202)
Rattus norvegicus, miEAA, GO Annotations indirect mature

microRNAs (1):
rno-miR-1-3p
